positive regulation of insulin secretion involved in cellular response to glucose stimulus
Xenopus tropicalis, Gene Ontology annotations

Any process that increases the frequency, rate or extent of the regulated release of insulin that contributes to the response of a cell to glucose.

Identifier: GO:0035774
Synonyms: positive regulation of insulin secretion in response to glucose
Parent terms: is a positive regulation of insulin secretion; is a regulation of insulin secretion involved in cellular response to glucose stimulus
Regulates: positively regulates insulin secretion involved in cellular response to glucose stimulus
Aspect: biological process
Evidence codes: IBA biological aspect of ancestor

Genes annotated directly (2):
- c2cd2l (C2CD2-like): involved in, IBA
- gcg (glucagon): involved in, IBA
